Organism: Homo sapiens
Source: ChEA3 tissue library, cervix
Content: genes co-expressed with the factor in samples of this tissue

Co-expressed genes (300):
ZNF304, ZNF586, CTD-2010I16.1, MLLT11, TSACC, ZNF530, ZNF197, FOXL1, MTERF1, MRPL53P1, FOXC2, MOCS3, AP000662.9, ISG20L2, RP11-65N13.6, FAM180B, GRPEL2, RPL29P14, ZNF776, TUBB1, SPDYE2B, CTC-571O20.1, CYCSP52, CAND2, CPN2,
PRR13P2, ANKRD20A19P, BAG5, AC007326.1, TMED6, TTLL9, SLC25A44, AC019206.1, RP11-29H23.7, GARIN4, ATP6V0E1P1, CBLL1, SNAPC5, RP11-779O18.2, MTRNR2L11, RP11-697E2.10, TMOD4, EIF2B2, RP11-22C8.1, ZNF805, AC241377.1, HSPA14, ZKSCAN8P1, GOLGA1, MTIF2,
SPATA32, RP11-167N24.3, SBK1, PIGZ, BEST4, RP11-745A24.1, COX6CP1, DYNAP, AC004980.10, THUMPD3, GNAL, TTC21A, POLR1E, UTP3, RPL7AP65, TIGD6, ALOX12, POLR3D, ZNF778, ZNF717, MECOM, AC023347.2, RP11-744K17.8, AC008759.1, TMCO2,
CDKL3, ELOA, BDNF, OSBPL10, LEAP2, KRT18P7, MTERF4, MCCD1, MCMDC2, AC010970.2, ARL10, RP11-677M14.6, AC107081.1, ZNF548, MAGEA2B, HASPIN, KLF10, UBE2FP3, CABLES2, RP11-98D18.7, AC073072.1, RPS20P21, NUCLEOLINP1, TP53TG5, RP11-71H17.1,
SEMA4G, AC073063.10, ATG101, AC138744.2, RBM4, HNRNPA1P49, RP11-430L17.1, HNRNPA3P9, RP11-466G12.3, SLC25A2, TMED11P, RP11-381O7.3, GDI2P2, CTC-308K20.3, PABPC1P1, TPRXL, RP11-479I16.2, SLC50A1, ETF1, GNB3, AC010522.1, HIGD1AP13, EIF1AD, AL365181.1, DNM1P38,
DYNLT2, EPB41L2, MTND1P9, RP1-138A5.2, CTC-308K20.4, AC010642.2, AC245100.1, COL25A1, RP1-128O3.5, PANX3, RP1-39G22.4, RP11-173M1.5, CSTF2T, CCNQ, CENPL, NFKBIE, KRT18P34, RPL23AP30, MTND4P26, GRTP1, TMEM190, RP11-478H13.4, MC5R, ELP2, PCNPP1,
TCEA1P4, PRR3, ASAH2B, RRP8, AC013399.3, ZMYND19P1, HPR, MEMO1P4, RP11-713C19.1, KIAA1143, RP11-345I18.1, AK3P5, AGGF1P8, THRSP, PTPRM, NUDT3, RTCA, RP11-1017G21.3, AC241585.1, ENSA, CH17-472G23.2, RBM48, PLEKHA2, PURB, MTRNR2L1,
AC109631.1, KRABD2, ZKSCAN5, SENP3-EIF4A1, TARDBP, RP11-317B17.4, PRKX, PA2G4P4, RP11-59D5__B.3, SH2D2A, RP11-326C3.16, ZNF394, DENND2B, ZNF597, AC018867.1, C1orf105, FAM181B, KLF3P2, RP11-201O14.2, H1-12P, TRPM3, ANKLE1, GNG7, ZNF35, PRPF38A,
MYL6BP1, PSMD6, TPRKBP1, MIX23P3, RBM8A, RPS23P5, MRPS10P1, CFAP141, CRIPTOP2, TIMM10B, DMBT1, MTRNR2L8, JMJD6, DPRXP1, SPTA1, AC083855.5, BTBD18, DIPK1A, FTLP8, PRDM7, RTN4IP1, VHL, RP11-117N2.2, ZNF749, ARIH2,
ADAMTSL4, CTA-276O3.4, SLC26A5, NUAK2, RGP1, AC013470.8, CA14, RP11-835E18.4, WSCD1, PRR13P4, SYS1, RAB41, RP11-5P18.1, KIAA1614, ZNF614, RP13-488H8.1, KPNA6, LL0XNC01-138C3.2, NT5DC1, AC008746.5, STK16, DUSP4, NOP14, AC009060.1, SEBOX,
RPL7P19, RP11-849F2.7, RP11-333E13.2, BNIPL, CHRNG, CDC27, TRIP13, TRIM52, TMEM69, BORA, RP11-792A8.3, NAA11, NUP210L, RPL31P52, MTND3P23, KLF9, DOC2GP, KRT18P31, SRA1, RP11-588H23.5, CCDC28B, ITIH1, RP11-397P13.6, ATMIN, TENM1,
RP11-529F4.1, RP11-109N23.5, HMGB3P5, TSLIG2, MAIP1, TBXT, AC020915.2, DCTN5, RP11-779O18.4, RFESD, TSPYL4, GDF9, SPATA2, EPB41, RP11-163E9.2, RP11-74C1.2, RP11-715F3.1, ARPC5L, MIEF1, RP11-536C10.3, CH17-38B12.4, ATP6AP1L, GSTO2, RP11-47I22.4, NDUFA10

Transcription factor: ZNF860 (zinc finger protein 860)
